LINC02745
Homo sapiens, Enrichr library lncHUB lncRNA Co-Expression

Set type: genes whose expression correlates most with the named gene across public RNA-seq samples
Resource: https://amp.pharm.mssm.edu/lnchub/

Genes (100):
- RAB3C (RAB3C, member RAS oncogene family)
- TAGLN3 (transgelin 3)
- CAMK2B (calcium/calmodulin dependent protein kinase II beta)
- CALM2 (calmodulin 2)
- DRGX (dorsal root ganglia homeobox)
- RUNDC3A (RUN domain containing 3A)
- ELAVL4 (ELAV like RNA binding protein 4)
- ATP1A3 (ATPase Na+/K+ transporting subunit alpha 3)
- DBH (dopamine beta-hydroxylase)
- CELF4 (CUGBP Elav-like family member 4)
- CHRNB4 (cholinergic receptor nicotinic beta 4 subunit)
- BSCL2 (BSCL2 lipid droplet biogenesis associated, seipin)
- TMEM179 (transmembrane protein 179)
- WDR7 (WD repeat domain 7)
- NOL4 (nucleolar protein 4)
- DISP2 (dispatched RND transporter family member 2)
- TCEAL7 (transcription elongation factor A like 7)
- NTRK1 (neurotrophic receptor tyrosine kinase 1)
- ECE2 (endothelin converting enzyme 2)
- ARC (activity regulated cytoskeleton associated protein)
- SYT4 (synaptotagmin 4)
- SEZ6L2 (seizure related 6 homolog like 2)
- MAB21L1 (mab-21 like 1)
- MAB21L2 (mab-21 like 2)
- TMEM196 (transmembrane protein 196)
- CYB561 (cytochrome b561)
- SCG5 (secretogranin V)
- HAND2 (heart and neural crest derivatives expressed 2)
- SPOCK3 (SPARC (osteonectin), cwcv and kazal like domains proteoglycan 3)
- DMRTC1B (DMRT like family C1B)
- GPRASP1 (G protein-coupled receptor associated sorting protein 1)
- SHC1 (SHC adaptor protein 1)
- TH (tyrosine hydroxylase)
- BEGAIN (brain enriched guanylate kinase associated)
- GARNL3 (GTPase activating Rap/RanGAP domain like 3)
- RPRM (reprimo, TP53 dependent G2 arrest mediator homolog)
- CHGB (chromogranin B)
- EPHA8 (EPH receptor A8)
- TERF2IP (TERF2 interacting protein)
- CDK5R2 (cyclin dependent kinase 5 regulatory subunit 2)
- CPLX2 (complexin 2)
- HNRNPUL2-BSCL2 (HNRNPUL2-BSCL2 readthrough (NMD candidate))
- FAIM2 (Fas apoptotic inhibitory molecule 2)
- ST8SIA3 (ST8 alpha-N-acetyl-neuraminide alpha-2,8-sialyltransferase 3)
- CELF3 (CUGBP Elav-like family member 3)
- SLC6A2 (solute carrier family 6 member 2)
- DYNC1I1 (dynein cytoplasmic 1 intermediate chain 1)
- SGSM1 (small G protein signaling modulator 1)
- ATP8A2 (ATPase phospholipid transporting 8A2)
- UNC80 (unc-80 subunit of NALCN channel complex)
- PHOX2B (paired like homeobox 2B)
- UNC5A (unc-5 netrin receptor A)
- HTATSF1 (HIV-1 Tat specific factor 1)
- CHGA (chromogranin A)
- CFAP20 (cilia and flagella associated protein 20)
- TCEAL6 (transcription elongation factor A like 6)
- SLC35D3 (solute carrier family 35 member D3)
- AKAIN1 (A-kinase anchor inhibitor 1)
- SCG2 (secretogranin II)
- DGKK (diacylglycerol kinase kappa)
- DDC (dopa decarboxylase)
- PCLO (piccolo presynaptic cytomatrix protein)
- RIPPLY2 (ripply transcriptional repressor 2)
- CELF6 (CUGBP Elav-like family member 6)
- NAP1L5 (nucleosome assembly protein 1 like 5)
- TPH1 (tryptophan hydroxylase 1)
- MRAP2 (melanocortin 2 receptor accessory protein 2)
- SYP (synaptophysin)
- KCNJ6 (potassium inwardly rectifying channel subfamily J member 6)
- PTPRN (protein tyrosine phosphatase receptor type N)
- GPRASP2 (G protein-coupled receptor associated sorting protein 2)
- ISLR2 (immunoglobulin superfamily containing leucine rich repeat 2)
- TRPC7 (transient receptor potential cation channel subfamily C member 7)
- EGFLAM (EGF like, fibronectin type III and laminin G domains)
- BEX2 (brain expressed X-linked 2)
- DMRTC1 (DMRT like family C1)
- TTC8 (tetratricopeptide repeat domain 8)
- RIMBP2 (RIMS binding protein 2)
- CHRNA3 (cholinergic receptor nicotinic alpha 3 subunit)
- INA (internexin neuronal intermediate filament protein alpha)
- DRD2 (dopamine receptor D2)
- TSTD2 (thiosulfate sulfurtransferase like domain containing 2)
- HCN1 (hyperpolarization activated cyclic nucleotide gated potassium channel 1)
- UNC5C (unc-5 netrin receptor C)
- TMEM63C (transmembrane protein 63C)
- EML6 (EMAP like 6)
- EML5 (EMAP like 5)
- PROKR1 (prokineticin receptor 1)
- OTP (orthopedia homeobox)
- ZFR2 (zinc finger RNA binding protein 2)
- PAK3 (p21 (RAC1) activated kinase 3)
- DIRAS3 (DIRAS family GTPase 3)
- PLCXD3 (phosphatidylinositol specific phospholipase C X domain containing 3)
- GATA2 (GATA binding protein 2)
- BEX1 (brain expressed X-linked 1)
- PRLHR (prolactin releasing hormone receptor)
- TMOD1 (tropomodulin 1)
- CLSTN3 (calsyntenin 3)
- DEUP1 (deuterosome assembly protein 1)
- RET (ret proto-oncogene)
